morphogenesis of a polarized epithelium
Homo sapiens, Harmonizome dataset GO Biological Process Annotations 2025

The morphogenetic process in which the anatomical structures of a polarized epithelium are generated and organized. A polarized epithelium is an epithelium where the epithelial sheet is oriented with respect to the planar axis. (Gene Ontology, GO_0001738)

Link: http://amigo.geneontology.org/amigo/term/GO:0001738
Set type: biological process
Association: gene-biological process associations from curated gene annotations
Measurement: association by literature curation

Genes (13):
ACTG1 AHI1 CELSR1 FUZ IFT54 INTU POTEF RAB10 SCRIB VANGL2 WDPCP YAP1 ZDHHC7
